# L-tryptophan biosynthetic process

Organism: Escherichia coli K-12
Source: Gene Ontology annotations
Aspect: biological process
Evidence codes: IBA biological aspect of ancestor; IDA direct assay; IEA electronic annotation; IMP mutant phenotype; NAS non-traceable author statement

The chemical reactions and pathways resulting in the formation of L-tryptophan, the chiral amino acid 2-amino-3-(1H-indol-3-yl)propanoic acid; L-tryptophan is synthesized from chorismate via anthranilate.

Genes annotated directly (8):
- pabA (aminodeoxychorismate synthase subunit 2): involved in, IBA
- pabB (aminodeoxychorismate synthase subunit 1): involved in, IBA
- trpA (tryptophan synthase subunit alpha): acts upstream of or within, IMP PMID:8463331 | involved in, IDA PMID:8797836; IBA; IEA
- trpB (tryptophan synthase subunit beta): acts upstream of or within, IMP PMID:8325869 | involved in, IDA PMID:8797836; IEA; IBA
- trpC (fused indole-3-glycerol phosphate synthase/phosphoribosylanthranilate isomerase): acts upstream of or within, IMP PMID:4865047 | involved in, IBA; IEA
- trpD (anthranilate synthase subunit TrpD): acts upstream of or within, IDA PMID:2428387; IDA PMID:4886289; IMP PMID:5331787 | involved in, NAS PMID:4567790; IEA; IBA
- trpE (anthranilate synthase subunit TrpE): acts upstream of or within, IDA PMID:4886289; IMP PMID:5331787 | involved in, NAS PMID:4567790; IBA; IEA
- ybiB (nonspecific DNA-binding protein YbiB): involved in, IEA; IBA

Complexes and other annotated entities (2):
- TrpAB tryptophan synthase complex: involved in, IDA PMID:8797836
- Anthranilate synthase complex: involved in, NAS PMID:4567790

Identifier: GO:0000162
Synonyms: aromatic amino acid family biosynthetic process, anthranilate pathway; L-tryptophan anabolism; L-tryptophan biosynthesis; tryptophan formation
Parent terms: is a aromatic amino acid biosynthetic process; is a indolalkylamine biosynthetic process; is a erythrose 4-phosphate/phosphoenolpyruvate family amino acid biosynthetic process
